Myeloid cells, Kidney
Homo sapiens, singleCellBase

Subtypes: CD16 patrolling monocytes; Macrophage, classical monocyte; Monocytes/macrophages
Papers: The immune cell landscape in kidneys of patients with lupus nephritis | Spatiotemporal immune zonation of the Human kidney | Macrophage HIF-1alpha is an independent prognostic indicator in kidney cancer
Tissue: Kidney

Markers, PMID 31209404 (2):
- CX3CR1 (C-X3-C motif chemokine receptor 1)
- FCGR3B (Fc gamma receptor IIIb)

Markers, PMID 31604275 (2):
- ITGAM (integrin subunit alpha M)
- ITGAX (integrin subunit alpha X)

Markers, PMID 31604275 (1):
- CD14 (CD14 molecule)

Markers, PMID 32586940 (2):
CD14, CD68
